Gene list: PMC11801220-NIHMS2038999-supplement-14.xlsx-Exc-PBX3-gene_PBX3
Species: Homo sapiens
Database: Harmonizome dataset Rummagene Transcription Factor Associations 2026
Study: PMC11801220
Set type: transcription factor
Association: gene-transcription factor associations from automated text-mining of biomedical literature
Measurement: association by text-mining

Genes (105):
- NWD2 (NACHT and WD repeat domain containing 2)
- ANK1 (ankyrin 1)
- CHST8 (carbohydrate sulfotransferase 8)
- NFIX (nuclear factor I X)
- PCSK6 (proprotein convertase subtilisin/kexin type 6)
- ARL15 (ARF like GTPase 15)
- TCF4 (transcription factor 4)
- KCND3 (potassium voltage-gated channel subfamily D member 3)
- PBX3 (PBX homeobox 3)
- PRICKLE2 (prickle planar cell polarity protein 2)
- GPR139 (G protein-coupled receptor 139)
- ATP6V1C2 (ATPase H+ transporting V1 subunit C2)
- WNT7B (Wnt family member 7B)
- GPR158 (G protein-coupled receptor 158)
- ANTXR2 (ANTXR cell adhesion molecule 2)
- GRIK1 (glutamate ionotropic receptor kainate type subunit 1)
- MCTP1 (multiple C2 and transmembrane domain containing 1)
- ARHGAP6 (Rho GTPase activating protein 6)
- TSHZ2 (teashirt zinc finger homeobox 2)
- ADAMTS14 (ADAM metallopeptidase with thrombospondin type 1 motif 14)
- SYT1 (synaptotagmin 1)
- CNTFR (ciliary neurotrophic factor receptor)
- SPOCK1 (SPARC (osteonectin), cwcv and kazal like domains proteoglycan 1)
- MDGA2 (MAM domain containing glycosylphosphatidylinositol anchor 2)
- SHISA9 (shisa family member 9)
- CDH23 (cadherin related 23)
- PLD5 (phospholipase D family member 5)
- SLIT2 (slit guidance ligand 2)
- MGAT4C (MGAT4 family member C)
- RUNX1T1 (RUNX1 partner transcriptional co-repressor 1)
- KIRREL3 (kirre like nephrin family adhesion molecule 3)
- RYR3 (ryanodine receptor 3)
- PID1 (phosphotyrosine interaction domain containing 1)
- GPC5 (glypican 5)
- CDH8 (cadherin 8)
- ADAMTSL1 (ADAMTS like 1)
- GRIA1 (glutamate ionotropic receptor AMPA type subunit 1)
- GRIK2 (glutamate ionotropic receptor kainate type subunit 2)
- PCDH15 (protocadherin related 15)
- HS3ST4 (heparan sulfate-glucosamine 3-sulfotransferase 4)
- GRM7 (glutamate metabotropic receptor 7)
- UNC5C (unc-5 netrin receptor C)
- INSC (INSC spindle orientation adaptor protein)
- NAV3 (neuron navigator 3)
- CACNA1C (calcium voltage-gated channel subunit alpha1 C)
- RAB3C (RAB3C, member RAS oncogene family)
- EVA1A (eva-1 homolog A, regulator of programmed cell death)
- PCSK2 (proprotein convertase subtilisin/kexin type 2)
- EBF1 (EBF transcription factor 1)
- GLRA2 (glycine receptor alpha 2)
- ADAMTSL3 (ADAMTS like 3)
- CTNND2 (catenin delta 2)
- KIRREL1 (kirre like nephrin family adhesion molecule 1)
- DACH1 (dachshund family transcription factor 1)
- NXPH1 (neurexophilin 1)
- SEMA6D (semaphorin 6D)
- SEZ6L (seizure related 6 homolog like)
- VWC2 (von Willebrand factor C domain containing 2)
- PTPRK (protein tyrosine phosphatase receptor type K)
- KCNIP1 (potassium voltage-gated channel interacting protein 1)
- FNDC1 (fibronectin type III domain containing 1)
- NRXN3 (neurexin 3)
- ANTXR1 (ANTXR cell adhesion molecule 1)
- NDST3 (N-deacetylase and N-sulfotransferase 3)
- GRM3 (glutamate metabotropic receptor 3)
- ERBB4 (erb-b2 receptor tyrosine kinase 4)
- KCNH8 (potassium voltage-gated channel subfamily H member 8)
- MEIS2 (Meis homeobox 2)
- ADGRL3 (adhesion G protein-coupled receptor L3)
- PTGFRN (prostaglandin F2 receptor inhibitor)
- SDK1 (sidekick cell adhesion molecule 1)
- SATB2 (SATB homeobox 2)
- LUZP2 (leucine zipper protein 2)
- CDH4 (cadherin 4)
- KCNQ5 (potassium voltage-gated channel subfamily Q member 5)
- NRP1 (neuropilin 1)
- B3GALT1 (beta-1,3-galactosyltransferase 1)
- EBF2 (EBF transcription factor 2)
- NFIA (nuclear factor I A)
- ST6GALNAC5 (ST6 N-acetylgalactosaminide alpha-2,6-sialyltransferase 5)
- CENPF (centromere protein F)
- GLRA1 (glycine receptor alpha 1)
- SH3RF1 (SH3 domain containing ring finger 1)
- UNC5D (unc-5 netrin receptor D)
- GFRA2 (GDNF family receptor alpha 2)
- TRPM3 (transient receptor potential cation channel subfamily M member 3)
- SSBP2 (single stranded DNA binding protein 2)
- CTTNBP2 (cortactin binding protein 2)
- CNKSR2 (connector enhancer of kinase suppressor of Ras 2)
- CA10 (carbonic anhydrase 10 (inactive))
- CDH18 (cadherin 18)
- RGS6 (regulator of G protein signaling 6)
- RBMS3 (RNA binding motif single stranded interacting protein 3)
- ZNF804B (zinc finger protein 804B)
- RORB (RAR related orphan receptor B)
- SLTM (SAFB like transcription modulator)
- SYT7 (synaptotagmin 7)
- SPSB4 (splA/ryanodine receptor domain and SOCS box containing 4)
- KCNIP4 (potassium voltage-gated channel interacting protein 4)
- PLCB1 (phospholipase C beta 1)
- GRIA2 (glutamate ionotropic receptor AMPA type subunit 2)
- BRINP1 (BMP/retinoic acid inducible neural specific 1)
- PRUNE2 (prune homolog 2 with BCH domain)
- RTN4RL1 (reticulon 4 receptor like 1)
- CSMD1 (CUB and Sushi multiple domains 1)
